# CENPB (centromere protein B)

Organism: Homo sapiens
Source: ChEA3 tissue library, pancreas
Content: genes co-expressed with the factor in samples of this tissue

Co-expressed genes (300):
NELFB, RPS6KA4, SCAF1, RNF40, C19orf47, MAP7D1, ZNF787, SH3GL1, PKN1, ZNF213, ZNF628, PPP6R1, ZNF865, STRN4, NIBAN2, DDX54, TBL3, CIC, TMEM250, TBC1D10B, CPTP, B4GALT2, DVL1, ZNF574, CNPPD1,
PEX10, TRAF7, AP2A1, SART1, SNX8, KLF16, ITPK1, FIZ1, RAVER1, AKT1, BCL9L, EHD2, MBD3, ZNF777, ARHGDIA, DNAJC5, ESRRA, SLC2A4RG, MAP3K11, AXIN1, TRIM28, SETD1A, TLNRD1, CLN6, ZNF598,
SACK1H, RPUSD1, KIAA2013, RBM42, PKP3, CHMP1A, TAOK2, NR1H2, ATAD3A, NCLN, SKI, GRWD1, CAPN1, LMNA, PAQR4, NCAPH2, MAZ, PHRF1, EPN1, WIZ, VPS51, SLC25A10, PRPF6, RANGAP1, ZNF282,
GIPC1, DGKZ, TMEM129, GNA11, IRF2BP1, RNH1, AP5B1, SAMD1, ZBTB7B, SCRIB, SLC25A22, ZNF687, RPTOR, GMEB2, POLD1, ZNF646, XAB2, GPC1, CTBP1, WDR24, DHX37, SLC66A2, CORO1B, BOK, ZBTB42,
GLIS2, ERF, CASKIN2, ATP13A2, SMPD4, MEPCE, NCDN, MICALL1, MGAT1, PAK4, ZSWIM9, TIGD5, ADRM1, UPF1, FBRS, KLC2, INTS1, SLC4A2, BCAR1, HPS6, SLC10A3, NCOR2, CBX4, VAC14, CACTIN,
BOP1, TOMM40, PPP1R9B, THOP1, ZBTB45, FKBP8, ELL, TTC7A, AP1B1, THEM6, IRAK1, PWWP2B, CD151, MAP1S, TRMT61A, HGH1, PEX14, ZYX, TRIM47, AKT1S1, CHERP, TRIM8, PFKP, CAPNS1, FPGS,
LETM1, WDR81, DPP9, FLII, PTBP1, RNPEPL1, MCM5, HSF1, PPP5C, RNF187, RAB1B, NOC4L, PIM3, MARVELD1, BRF1, PRR12, SLC27A4, KLHL21, GPR137, MYO1C, SEPTIN9, NUP62, SCYL1, MBOAT7, AGAP3,
EEFSEC, TBC1D9B, GSK3A, CDIPT, POLRMT, RAB35, CDAN1, POLG, EGLN2, EVI5L, EHD1, SFN, CITED4, ALDH16A1, ARMC6, TMEM201, CUEDC1, REXO1, GGN, FZR1, SGTA, STK11, TAB1, ATG9A, ARHGEF18,
CLUH, RAI1, PKMYT1, CSNK1G2, ZNF205, CNOT12, MAF1, NLRX1, POR, SF3A2, CEBPB, TPRN, ZBTB47, MEN1, NOC2L, RIC8A, ATG2A, GNB2, ZNF768, BRAT1, TP73, RNF31, JUP, VARS1, TRIM65,
RFX1, FBXW5, LIMK1, PPP1R37, PYCR3, FBXL14, LEMD2, TKFC, GPS1, CTDSP1, ADAM15, PPAN-P2RY11, SYDE1, DHX30, E2F4, CTU2, VWA1, SLC38A10, MARK2, TTLL12, KEAP1, RUSC2, DAZAP1, HACL2, FOXQ1,
ZNF512B, AP5Z1, PLEKHH3, ZFP41, MED16, AGRN, SMG5, USP19, TPRA1, GIT1, TUT1, U2AF2, HSPBP1, RARG, TRAF2, GAS2L1, NAIF1, TEDC1, LGALS3BP, BRPF1, MFSD12, PTPN23, LRRC45, GPAA1, PXN,
CTU1, KLHL26, BTBD2, TCOF1, MAD1L1, RPS6KA1, LRFN4, ALDOA, DDX49, MLLT1, SAMD10, HS1BP3, PSMD3, LONP1, MVP, VASN, RP11-1212A22.1, GJB3, RCC1L, NDOR1, REPIN1, UNC45A, SDF4, NFIX, CDC42BPG
